# Regulation of Protein Exit From Endoplasmic Reticulum (GO:0070861)

Organism: Homo sapiens
Source: Enrichr library GO Biological Process 2026
Set type: genes annotated to a Gene Ontology biological process
Resource: http://www.geneontology.org/

Genes (10):
BRSK2, SAR1A, SAR1B, SEC13, SEC24A, SEC24B, SEC24C, SEC24D, SEC31A, SEC31B
